# determination of intestine left/right asymmetry

Organism: Bos taurus
Source: Gene Ontology annotations
Aspect: biological process
Evidence codes: IEA electronic annotation

Determination of the asymmetric location of the intestine loops with respect to the left and right halves of the organism.

Genes annotated directly (1):
- NPHP3 (nephrocystin 3): involved in, IEA

Identifier: GO:0071908
Parent terms: is a determination of digestive tract left/right asymmetry
